Gene list: Enoyl-CoA hydratase/isomerase, conserved site
Species: Homo sapiens
Database: Harmonizome dataset InterPro Predicted Protein Domain Annotations
Link: https://www.ebi.ac.uk/interpro/entry/IPR018376
Set type: protein domain
Association: protein-protein domain associations by sequence similarity to domain signatures
Measurement: association by computational motif search

Genes (8):
AUH, ECH1, ECHDC1, ECHDC2, ECHS1, ECI1, EHHADH, HADHA
